Phenotype: Disinhibition
Species: Homo sapiens
Database: Human Phenotype Ontology gene annotations
Description: Reduced ability to control, or a failure to resist a temptation, urge, or impulse. Examples include disregard for social conventions, general impulsivity, and poor risk assessment.
Identifier: HP:0000734
Synonyms: Impulse control disorders; Lack of self-control
Parent terms: is a Recurrent maladaptive behavior; is a Abnormally increased volition
Child terms with annotated genes: Aggressive behavior (332); Hyperactivity (605); Impulsivity (160); Social disinhibition (73)
Further genes annotated only to more specific terms: 764

Genes with this phenotype in their diseases (26):
- PTPA (protein phosphatase 2 phosphatase activator): Parkinson's disease 25 (OMIM:620482, 1/4)
- TREM2 (triggering receptor expressed on myeloid cells 2): polycystic lipomembranous osteodysplasia with sclerosing leukoencephalopathy 2 (OMIM:618193); polycystic lipomembranous osteodysplasia with sclerosing leukoencephalopathy 1 (OMIM:221770); Behavioral variant of frontotemporal dementia (ORPHA:275864, very frequent); 2 more
- ABCA7 (ATP binding cassette subfamily A member 7): Alzheimer disease 9 (OMIM:608907)
- SORL1 (sortilin related receptor 1): Early-onset autosomal dominant Alzheimer disease (ORPHA:1020, frequent)
- CHCHD10 (coiled-coil-helix-coiled-coil-helix domain containing 10): Frontotemporal dementia with motor neuron disease (ORPHA:275872, occasional)
- SQSTM1 (sequestosome 1): Behavioral variant of frontotemporal dementia (ORPHA:275864, very frequent); frontotemporal dementia and/or amyotrophic lateral sclerosis 3 (OMIM:616437); Frontotemporal dementia with motor neuron disease (ORPHA:275872, occasional)
- GRN (granulin precursor): Behavioral variant of frontotemporal dementia (ORPHA:275864, very frequent); GRN-related frontotemporal lobar degeneration with Tdp43 inclusions (OMIM:607485)
- FTL (ferritin light chain): neuroferritinopathy (OMIM:606159)
- PSEN1 (presenilin 1): semantic dementia (OMIM:600274); Pick disease (OMIM:172700); Behavioral variant of frontotemporal dementia (ORPHA:275864, very frequent); 1 more
- SPAST (spastin): hereditary spastic paraplegia 4 (OMIM:182601)
- TMEM106B (transmembrane protein 106B): Behavioral variant of frontotemporal dementia (ORPHA:275864, very frequent)
- TYROBP (transmembrane immune signaling adaptor TYROBP): polycystic lipomembranous osteodysplasia with sclerosing leukoencephalopathy 1 (OMIM:221770); Nasu-Hakola disease (ORPHA:2770, very frequent)
- MAPT (microtubule associated protein tau): semantic dementia (OMIM:600274); Pick disease (OMIM:172700); Behavioral variant of frontotemporal dementia (ORPHA:275864, very frequent)
- TBK1 (TANK binding kinase 1): frontotemporal dementia and/or amyotrophic lateral sclerosis 4 (OMIM:616439); Frontotemporal dementia with motor neuron disease (ORPHA:275872, occasional)
- APP (amyloid beta precursor protein): Early-onset autosomal dominant Alzheimer disease (ORPHA:1020, frequent)
- PSEN2 (presenilin 2): Early-onset autosomal dominant Alzheimer disease (ORPHA:1020, frequent)
- CHMP2B (charged multivesicular body protein 2B): frontotemporal dementia and/or amyotrophic lateral sclerosis 7 (OMIM:600795); Behavioral variant of frontotemporal dementia (ORPHA:275864, very frequent)
- FMR1 (fragile X messenger ribonucleoprotein 1): fragile X-associated tremor/ataxia syndrome (OMIM:300623)
- HTT (huntingtin): Huntington disease (ORPHA:399, frequent)
- SLC2A3 (solute carrier family 2 member 3): Huntington disease (ORPHA:399, frequent)
- VCP (valosin containing protein): Behavioral variant of frontotemporal dementia (ORPHA:275864, very frequent); Frontotemporal dementia with motor neuron disease (ORPHA:275872, occasional)
- TOMM40 (translocase of outer mitochondrial membrane 40): Early-onset autosomal dominant Alzheimer disease (ORPHA:1020, frequent)
- FUS (FUS DNA/RNA binding protein): Frontotemporal dementia with motor neuron disease (ORPHA:275872, occasional)
- DCTN1 (dynactin subunit 1): Perry syndrome (OMIM:168605, 2/5)
- VPS13A (vacuolar protein sorting 13 homolog A): VPS13A-related neurodegenerative disease (OMIM:200150)
- TARDBP (TAR DNA binding protein): amyotrophic lateral sclerosis type 10 (OMIM:612069); Frontotemporal dementia with motor neuron disease (ORPHA:275872, occasional)
